Organism: Homo sapiens
Source: Harmonizome dataset TISSUES Text-mining Tissue Protein Expression Evidence Scores
Set type: tissue
Association: protein-tissue associations from automated text-mining of biomedical literature
Measurement: association by text-mining

Genes (442):
TRH, POMC, PRL, CRH, SST, PAM, TRHR, CPE, PCSK1, GHRH, PCSK2, FURIN, NR3C1, TSHB, SSTR2, VIP, ADCY2, CPD, SCG5, SSTR5, SSTR1, ESR1, S100G, INS, PCSK1N,
GNRHR, SCG3, GNRH1, PCSK6, DRD2, IGF1, SCG2, THRA, CALM3, CALM2, CALM1, THOP1, CRHR1, THRSP, TGOLN2, RWDD3, GHRHR, CHGA, MMEL1, CREB1, PTTG1, RAB3A, ADCYAP1, SSTR4, CCKBR,
RESP18, CHGB, FOS, VAMP4, NPS, TRMT1, CREM, LRIG2, GH1, PENK, HEPN1, GNAZ, SSTR3, GNA15, AIP, GNA11, NGF, NUCB1, KCNMA1, ARF1, GPER1, RAB3B, NUP35, POU1F1, CARTPT,
GRAP, KCNA5, GH2, BMP4, CCK, PREB, EMC3, FGF2, CLCF1, TRHDE, GNAS, THRB, ESRP1, PECR, RNASEH2A, RAB18, CCND3, JUN, UHMK1, RPRM, SUCLG2, PAM16, REN, PRLH, NPPC,
PRKAR1A, VAMP2, RAB3D, PGPEP1, GRP, MC5R, CDKN3, ACTB, SNIP1, DRD3, PLA2G1B, RAP2B, PRH2, SOCS3, ACTG1, RTP2, PROP1, UCN, NME1-NME2, DEAF1, RGS19, PSMC2, TGFB1, IL1A, GRK2,
ARRB2, OPRM1, TF, ERG, NPPA, PSENEN, KCNA4, VWF, RXRB, AKT1, CNR1, GGH, CGB7, CPA6, CGB5, PANX2, CBX4, CDIPT, GOLGA2, CGB3, CGB8, SYT4, FSHB, NME2, GAST,
STX6, SMR3A, NNAT, NR5A1, STYX, SMS, LRIG3, PGR, RAB1B, SAR1A, CASR, ARF3, MEN1, ELK1, CCKAR, SSBP2, ATIC, KCNJ12, RBM23, LMAN2, RIN3, STAT3, NPY, CPB1, PEX5,
ECRG4, RAB8B, PSMA3, GCG, GOSR2, COX17, SMAD4, LGALS3, CGA, PTPN3, PACS1, ALB, PIP5KL1, LIFR, SEMG1, ADGRL2, ADRA2A, CPA5, CRHBP, TLE2, ESR2, RTN1, AHR, H2BC26, H2BC18,
H2BC9, H2BC5, POU6F1, CCND1, H2BC1, RASD1, HSPG2, PTK7, PIP5K1A, GHRL, SDCBP, CNTFR, IL6, CALCA, SCGB1D2, AP1M1, H2BC7, H2BC4, PREP, GLB1, SYCN, BDNF, DIO2, SYT1, IL1B,
SRC, GADD45G, LHB, NOG, ATP6V0A1, GAL, GRHL1, DUSP1, HMGA1, MAPK8IP1, PIP5K1B, LMO3, ECE1, MIXL1, CRYM, PIP5K1C, BCL2L11, GPHA2, CASP3, ADCY4, UCN2, ANXA1, PAK3, BMPR1A, GHSR,
HCN3, MIF, BAX, AVP, STAT1, PDYN, BARHL1, ADCY7, DDR1, KAT5, CACNA1G, STC1, RGS12, YKT6, CERS4, EIF5, VEGFA, HESX1, NEUROD1, ADCY5, CISH, TSPYL2, WIF1, HMGA2, FGF1,
ADCY1, RFC2, ADCY9, ADCY3, CXCL12, NACA3P, CPZ, P4HB, ACVR1B, DMBT1, VAPA, SYTL4, VGF, NTF3, GNAQ, KEL, ZBTB48, KLK1, OSM, LEP, NSMF, PLCB1, HTN3, RCN3, PCSK7,
TRPC6, CHRNA4, PITX1, BPIFA2, PCSK4, PTPRN, RIC3, VDR, SUPT5H, GTF2B, BBS2, DNAH8, PRLHR, NRDC, GSN, ACVR2A, GNAI3, SYT3, PITX2, SNAP23, RGS3, VIPR2, NLRP2, SPSB1, RGS1,
IRF6, PTH, RNPEP, TRPC3, SLC30A1, RXRA, EIF2AK3, ADRB2, KCNJ5, ATF6, CAPN10, PRSS1, PTK2B, FST, ARG2, FOLR1, PMCH, HLTF, CHRNE, KCNJ9, CALU, ADRB1, USP5, VIT, MAPK8,
NR0B1, HLA-G, NOTCH3, RAP1GAP, LINS1, MC3R, GLG1, ATF1, HMGN2, GNRHR2, SLC30A5, HTR1A, CALB1, NOTCH4, PLCB4, RXRG, PCSK5, ANXA11, DUSP4, PSMC6, RGS4, SELP, GOLPH3, SNED1, CREBBP,
ATP2B3, RFC5, OXTR, HRH3, PPIB, PANX3, ERP29, ACAP3, AEBP1, NACA, RFC3, CCNT1, FOXM1, GP2, BORA, PANX1, DARS1, RFC4, PDE1C, RAB27B, TXNRD2, LMO1, CUL4A, LIMK2, SRPRA,
SMAD7, CDC5L, KCNA1, NMBR, MAP3K8, TPH2, RGS7, CD164, NAV1, EFEMP1, RENBP, SERPINE2, GIPR, TGFBR2, CRHR2, SRSF1, RARS1, NUPR1, NLN, ST8SIA4, IAPP, ESPL1, MME, CSN1S1, SCGN,
NPAT, RCC1, MAP2, KCNJ3, CD79B, NT5C1A, NR4A1, RAPGEF4, TMEM245, NR1D1, TH, MBOAT4, CANX, POLK, DNMT1, RNASE2, H1-5

Set: pituitary gland tumor cell
A benign tumor of the pituitary, the master gland that controls other glands and influences numerous body functions including growth. Although the tumor itself is not cancerous, it may affect pituitary function, and therefore may need to be removed. (BRENDA Tissue and Enzyme Source Ontology, BTO_0001076)
